Organism: Homo sapiens
Source: Harmonizome dataset GO Biological Process Annotations 2015
Set type: biological process

Genes (475):
A2M AAAS ACIN1 ACVR1C ADAM10 ADAM15 ADAM17 ADAM8 ADAM9 ADAMTS4 ADAMTS5 ADD1 APC AQP2 ARID1A ARID2 ATG12 ATG2A ATG2B ATG3 ATG4A ATG4B ATG4C ATG4D ATG5
ATG7 ATG9A AURKAIP1 BANF1 BCAN BCAP31 BIRC2 BLCAP BMP1 BMX BNIP3 BSG CAPG CAPN1 CAPN10 CAPNS1 CASP3 CASP6 CASP7 CASP8 CCNB1 CCNB2 CD44 CDH1 CDK1
CFL1 CFL2 CHCHD1 CISD2 CLSPN CMA1 CNEP1R1 COL10A1 COL11A1 COL11A2 COL12A1 COL13A1 COL14A1 COL15A1 COL16A1 COL17A1 COL18A1 COL19A1 COL1A1 COL1A2 COL23A1 COL25A1 COL26A1 COL2A1 COL3A1
COL4A1 COL4A2 COL4A3 COL4A4 COL4A5 COL4A6 COL5A1 COL5A2 COL5A3 COL6A1 COL6A2 COL6A3 COL6A5 COL6A6 COL7A1 COL8A1 COL8A2 COL9A1 COL9A2 COL9A3 CTDNEP1 CTNNB1 CTRB2 CTSB CTSD
CTSG CTSK CTSL CTSS CTSV DAP3 DBNL DCN DDIT4 DEDD2 DENR DFFA DFFB DNAJC6 DNM1L DSG1 DSG2 DSG3 DSP DSTN EIF2D ELANE ELN EMD ETF1
EXOC8 FBN1 FBN2 FBXO7 FIS1 FLOT1 FN1 FNTA FUNDC1 FUNDC2 FURIN GABARAP GABARAPL1 GABARAPL2 GADD45GIP1 GAK GAS2 GBF1 GFM2 GSN GSPT1 GSPT2 H1-0 H2AC25 H2BC1
HDAC6 HMGA1 HMGB1 HMGB2 HPN HSPA2 HSPA8 HSPG2 KGD4 KIF14 KIF18A KIF18B KIF19 KIF24 KIF2A KIF2B KIF2C KIF5B KIF9 KLC1 KLK2 KLK4 KLK7 KLKB1 KPNA1
KPNB1 LAMA3 LAMA5 LAMB1 LAMB3 LAMC1 LAMC2 LCP1 LMNA LMNB1 LPIN1 MAP1LC3A MAP1LC3B MAP1LC3B2 MAP1LC3C MAPT MARK2 MCTS1 MICAL1 MICAL2 MICAL3 MMP1 MMP10 MMP11 MMP12
MMP13 MMP14 MMP15 MMP16 MMP19 MMP2 MMP20 MMP3 MMP7 MMP8 MMP9 MRPL1 MRPL10 MRPL11 MRPL12 MRPL13 MRPL14 MRPL15 MRPL16 MRPL17 MRPL18 MRPL19 MRPL2 MRPL20 MRPL21
MRPL22 MRPL23 MRPL24 MRPL27 MRPL28 MRPL3 MRPL30 MRPL32 MRPL33 MRPL34 MRPL35 MRPL36 MRPL37 MRPL38 MRPL39 MRPL4 MRPL40 MRPL41 MRPL42 MRPL43 MRPL44 MRPL46 MRPL47 MRPL48 MRPL49
MRPL50 MRPL51 MRPL52 MRPL53 MRPL54 MRPL55 MRPL58 MRPL9 MRPS10 MRPS11 MRPS12 MRPS14 MRPS15 MRPS16 MRPS17 MRPS18A MRPS18B MRPS18C MRPS21 MRPS22 MRPS23 MRPS24 MRPS25 MRPS26 MRPS27
MRPS28 MRPS30 MRPS31 MRPS33 MRPS34 MRPS35 MRPS5 MRPS6 MRPS7 MRPS9 MRRF MTIF2 MTIF3 MTRF1 MTRF1L MTRFR NAPA NAPB NCSTN NDEL1 NEK6 NEK9 NFE2 NID1 NOXO1
NUP107 NUP133 NUP153 NUP155 NUP160 NUP188 NUP205 NUP210 NUP214 NUP35 NUP37 NUP42 NUP43 NUP50 NUP54 NUP58 NUP62 NUP85 NUP88 NUP93 NUP98 OCLN PAFAH1B1 PAK2 PEX14
PINK1 PKP1 PLEC PLG PLK1 PLK3 POM121 PRKCA PRKCB PRKCD PRKCQ PRKN PRSS1 PRSS2 PSEN1 PTCD3 PTK2 RAE1 RANBP2 ROCK1 RPL10 RPL10A RPL11 RPL12 RPL13
RPL13A RPL14 RPL15 RPL18 RPL18A RPL19 RPL21 RPL22 RPL23 RPL23A RPL24 RPL26 RPL26L1 RPL27 RPL27A RPL28 RPL29 RPL3 RPL30 RPL31 RPL32 RPL34 RPL35 RPL35A RPL36
RPL36A RPL37 RPL37A RPL38 RPL39 RPL3L RPL4 RPL41 RPL5 RPL6 RPL7 RPL7A RPL8 RPL9 RPLP0 RPLP1 RPLP2 RPS10 RPS11 RPS12 RPS13 RPS14 RPS15 RPS15A RPS16
RPS17 RPS18 RPS19 RPS2 RPS20 RPS21 RPS23 RPS24 RPS25 RPS27 RPS27A RPS28 RPS29 RPS3 RPS3A RPS4X RPS4Y1 RPS5 RPS6 RPS7 RPS8 RPS9 RPSA SATB1 SEH1L
SET SH3PXD2B SHARPIN SMARCA4 SMARCB1 SMARCC1 SMARCC2 SMARCD1 SMARCD2 SMARCD3 SMARCE1 SNAI2 SPATA18 SPP1 SPTAN1 SQSTM1 STK24 STK26 STMN1 STMN3 STMN4 STMND1 STX5 SUPT16H SYNJ1
TFIP11 TIMP1 TIMP2 TJP1 TJP2 TLL1 TLL2 TMEM150A TMEM150B TMEM150C TNP1 TPR TPSAB1 UBA52 USP30 VIL1 VIM VPS4A VPS4B VRK1 WASHC1 WDR45 WDR45B WIPI1 WIPI2

Set: cellular component disassembly
A cellular process that results in the breakdown of a cellular component. (Gene Ontology, GO_0022411)
Link: http://amigo.geneontology.org/amigo/term/GO:0022411
